microRNA: mmu-miR-203b-3p
Species: Mus musculus
Database: DIANA-TarBase v9

Targets supported by HITS-CLIP (7):
- Ccng1 (cyclin G1)
- Cltc (clathrin heavy chain)
- Dnajc7 (DnaJ heat shock protein family (Hsp40) member C7)
- Kmt2a (lysine (K)-specific methyltransferase 2A)
- Midn (midnolin)
- P2ry10 (purinergic receptor P2Y, G-protein coupled 10)
- Suz12 (SUZ12 polycomb repressive complex 2 subunit)
